# autosomal dominant Robinow syndrome 2

Organism: Rattus norvegicus
Source: Rat Genome Database disease ontology annotations
Evidence codes: ISO sequence orthology

A Robinow syndrome characterized by autosomal dominant inheritance of mesomelic limb shortening, genital hypoplasia, and distinctive facial features that has material basis in heterozygous mutation in the DVL1 gene on chromosome 1p36.

Genes annotated directly (4):
- Chn1 (chimerin 1): ISO from ClinVar
- Dvl1 (dishevelled segment polarity protein 1): ISO from OMIM; ISO from ClinVar PMID:25741868
- Dvl3 (dishevelled segment polarity protein 3): ISO from ClinVar PMID:29276006
- Fzd2 (frizzled class receptor 2): ISO from ClinVar PMID:28492532

Identifier: DOID:0060765
Synonyms: DRS2; DVL1-RELATED CONDITION
Parent terms: is a autosomal dominant disease; is a Robinow syndrome
